Organism: Homo sapiens
Source: miEAA, HMDD precursor

microRNAs (5):
hsa-mir-31, hsa-mir-34a, hsa-mir-224, hsa-mir-130b, hsa-mir-223

microRNA set: Penis Carcinoma
